# ZSCAN26 (zinc finger and SCAN domain containing 26)

Organism: Homo sapiens
Source: ChEA3 tissue library, endocrine glands
Content: genes co-expressed with the factor in samples of this tissue

Co-expressed genes (300):
METTL18, TRMT11, HNRNPA1L2, FAM86MP, ZKSCAN4, ZNF502, RNF5, NT5DC4, ARL6IP1P2, HNRNPA1P55, PEX19, MIP, CTD-2574D22.6, RUMY1, NPM1P9, NPM1P22, MRRFP1, RP11-744D14.1, RP11-696L21.2, RP11-111K18.1, NPM1P12, TGDS, RP1-127B20.4, ZNF138, HMGN4,
AC104304.4, RPL9P30, FRG1DP, HMGB2, RP11-22C11.1, HNRNPCP7, RP11-173E2.1, DPPA2, PRR22, ABRAXAS2, NAT1, BRD7P1, LRR1, TOE1, AC008427.2, SPIN2A, LIN9, TIMM8A, PIGF, PDCL3P6, AC020983.5, ALG2, CATSPERT, IGLV5-52, MED7,
ASNSD1, MZT1, UBE2C, CENPS, RNF13, PDCL3P5, ANKMY2, ZNF304, AC091633.2, NEK3, GFM2, RP11-325L12.3, SMIM10, AAMP, CENPT, CFAP73, SBDS, RPL21P65, SLC35A1, HCRTR2, HMGN2P40, DUS4L, HSPE1P7, TMSB15A, CFAP96,
HSPA8P18, ACTG1P23, RP11-641C17.1, RPL21P2, CPO, MMP21, STIMATE, KMT5A, NFYA, RP5-1052I5.2, GTF2IP23, SETSIP, SMARCD1, SMIM18, KRT18P61, ARHGAP19, ATP5MC1P4, RPL23AP47, KB-1247B1.1, GAPDHP27, ZNF807P, KIR2DP1, RP11-793I11.1, ALG1L11P, ALG1L10P,
RPS10P20, RAD1P1, ARL6IP1, RHOXF1P3, RP11-512F24.1, CCT5P2, RP11-734E19.1, DYNLL1P2, KIF4B, SNRPEP3, TMLHE, TRIT1, RP4-761I2.5, CNPY3, RP11-561C5.4, TRIM45, RP11-778J16.2, MYL6P3, AC002069.5, RPL7P56, AC073465.3, RP11-166N6.3, RP11-810D13.1, OR52A4P, ADIPOR1P2,
RP11-42D20.1, TMPRSS11A, RP11-777B9.1, RP1-49C23.1, RP11-182N22.7, DARS1, OR4K3, RPL22P22, SHLD3, RP11-54D18.4, EIF3D, ATP23, RPS26P52, GPX6, RP11-20L24.1, PTTG3P, C18ORF21, RP11-38G5.3, AC007899.3, DDX47, RP11-51F16.9, RPL7AP57, RP11-489M13.1, CCNB1, RPL6P9,
RPL21P112, ZNF709, AC006116.13, NPM1P41, VDAC3P1, STAG3L4, HNRNPA1P64, TRMU, AP000275.65, SIRT4, PLA2G1B, KLF3P1, UBE2FP3, CKAP2, TSR2, RPA2P3, CTC-463N11.1, PPIAP10, RPL7P46, RP11-244F12.1, MYBPC3, ALOX12P1, CDK1, CDC42P3, OR4A49P,
S100Z, TNIP2, HMGB1P16, HNRNPA1P59, AC068134.10, TBC1D3JP, DDX39A, RAB6A, CRACR2B, RPS20P21, RP11-22B23.1, EPCIP, AP000866.1, RP11-178C3.1, RPL5P26, CTD-3199J23.6, SNRPEP5, NACAP5, RPSAP8, RPL21P116, YWHAZP4, RP11-93L14.1, PRSS42P, AC004066.2, HNRNPDP1,
VDAC1P2, RPL31P35, RP11-445P17.5, GCSHP4, ZNF346, ZNF582, AC009963.6, RP11-402L1.12, RP13-88F20.1, MSTN, RP11-140L24.4, AC097711.1, AC105402.3, RP11-363I22.3, OR7E125P, RP1-273G13.2, ATP6V0E1P2, RP11-488L18.1, HMGN1, RPL23AP89, AC005795.1, RP11-129H15.1, RP11-3K24.2, ST6GALNAC4, RPS12P23,
RPL30P5, C1DP5, SLC9B1P3, PDCL3P1, CYP4A11, CROCCP1, GNRH1, BTF3P4, RP11-719L21.1, RPS27P26, WDR35, KPNA2, RPL37P25, RP11-23B7.4, NPRL2, RP11-489C13.1, RP11-219I21.1, VPS26AP1, BRME1, RP3-455H14.1, RP11-611O2.2, CTB-2L9.1, RP4-566D2.1, NECAP1, TROAP,
RP1-6P5.2, PKP4P1, RABGGTA, RP11-332O19.2, TTC32, SAP30BP, NFU1, YWHAZP6, NUFIP1P1, RPSAP39, TMA16P2, SHOC1, CIB4, PGAM1P4, SLC24A5, ADAM1A, AC133965.1, RBISP2, PRP4K, RPS26P47, HSPA8P4, BRAP, CTC-209L16.1, SRR, FGF20,
KIF22, CIPC, STAG3L1, RPLP1P13, RP11-395L14.17, PPIAP7, SLC75A1, APOM, CTD-2021A8.3, BTF3P5, CYP2D8P, CTU2, BARD1, HMGB2P1, TPD52L2, RP11-697H10.1, PVRIG, GTF2H4, PNN, GPHRB, PMPCB, PSMA2P3, TBK1, CTC-398G3.1, XRCC6
